Organism: Homo sapiens
Source: miEAA, miRPathDB GO Biological process mature

microRNAs (4):
hsa-miR-125b-5p hsa-miR-146a-5p hsa-miR-18a-5p hsa-miR-34a-5p

microRNA set: activation of cysteine-type endopeptidase activity involved in apoptotic process
